# PMC10235775-Table 2.xlsx-down-SYMBOL

Organism: Homo sapiens
Source: Enrichr library Rummagene signatures
Set type: gene sets mined from supplementary tables of open-access papers
Resource: https://rummagene.com/

Labelled down (1264):
EIF1AY, PHAX, TATDN1, OPA3, ACSL3, TOMM70, CDC6, BBX, SLC7A11, TPD52L1, NUFIP1, TTC33, SMC6, TTC17, MAP3K11, PIK3CD, ZNF318, RASSF5, ABL2, SLC4A7, EXOC5, DENND1B, ZNF142, AURKAIP1, ZNF718,
SESN2, RSPH3, MAP2K3, HPS4, TXNDC17, TUSC3, WDTC1, ID1, CUL9, MSRB1, PPP1R12C, CNOT10, SMG5, CKAP2, HIGD1A, KPNA2, HNRNPL, SART1, IFT54, ZWINT, CCDC90B, ZNF397, BCLAF1, PEX11B, NDUFAB1,
VBP1, SAPCD2, NCOR1, CTPS2, PGBD2, RCC1, CDYL, MAP3K2, RETREG3, SEPHS1, PDCD11, TMEM38B, MRPS23, RRAGB, SEH1L, TP53, PBRM1, BLVRA, SLC43A2, NFYA, SIRT7, ZNF324, USP42, CHFR, PPAT,
RPS19, MEIOB, MED27, NDUFB6, H4C15, OSER1, BMS1, ITGB4, TTC14, SMIM10L1, SGO1, PRDX2, HNRNPR, HMGN1, SPTBN1, EIF2D, FOXA2, MUL1, RBM14, SLC2A14, POLR3B, SERP1, TSN, GRWD1, LYL1,
SPN, ATP5MC2, ACLY, SHLD2, ACTR5, PRMT1, NSUN3, CLTC, ECSIT, ARF3, MFAP1, SNAPC2, ZNF670, WIPF1, SHOC2, LYPLA1, COPB1, MLLT11, PSRC1, GFRA3, CERS1, RPA3, MOCS3, DTNBP1, GTF2A2,
SLC25A14, STK25, RPL32, NCAPH, PLEKHM2, TYW1B, CORO1C, DDX28, UBXN4, CCDC186, FAM234A, AP3M1, NUP85, TGIF2, PKM, TMCC1, CDC42EP1, RFC1, SAR1A, FBXO45, GTF2H2C, PPM1K, SFXN1, DPH7, TFG,
GIN1, CFDP1, BRCA1, CERS5, HS3ST3A1, RBM14-RBM4, PCED1A, GAL, UBN1, FAM76B, HOXB4, ZNF521, FTSJ3, PAF1, KCNH2, CDKN1C, POP4, FKBP15, SUSD1, HSPE1, DYNC1H1, MRFAP1L1, NIFK, SRP54, CTTN,
DDI2, RB1, YWHAZ, SEPHS2, TMEM63B, PKP4, PTPRS, LMBRD2, H3-3A, CXXC1, ETNK1, SNX5, GRHPR, GATA1, RPL5, SSBP1, ZNF728, SEC22C, BATF2, CAB39, TBCB, EMC3, MTX2, MBD3, RPS28,
TSEN54, FAF2, MLLT10, GYPA, TMEM238, OXTR, PTCD1, RPS15, FN3KRP, TUG1, AP2S1, FAM216A, ZBTB40, PXMP2, TBC1D15, RPLP1, RPS4X, VPS13A, TRMT1L, DGCR6L, POLD2, IGF1R, EXOC3L2, EIF3A, CROCC,
MIIP, ASXL1, EIF3C, INSIG1, DCAF7, TRIM58, ST3GAL2, H4C4, MECOM, DCAF8, TMEM94, PARP12, UQCRFS1, DCUN1D5, MAPK6, KLHL36, KIF1A, CERK, NENF, B4GALNT1, TBCK, HEMGN, YWHAE, CEP55, LMLN,
TOPBP1, SYNGR3, AVEN, NFX1, MCCC1, GLMN, NCOA6, OR8B3, RADIL, RPL37, ZNF146, EWSR1, MRFAP1, USP45, CLCN3, DNMT3B, RNASEH1, PPIL4, MDM4, ETFRF1, TNPO2, ELP6, ANKRD10, KIF20B, AP4E1,
ARPC5L, TSLIG3A, STX6, VPS72, DHRS11, WSB1, LEPROTL1, ATG13, RPS3A, CBFA2T2, SLC25A43, DGCR6, COIL, RMP64, POLE3, UQCRQ, VMA21, PUS1, BCAP29, ECHS1, RNF114, STAR, SUCLG1, GALK2, SDF2L1,
RRP12, INO80, CYRIB, ZNF878, MYO1D, SFXN5, EBPL, LIN7B, H2AC20, GFOD2, DBR1, PPIG, MYO19, FUBP3, H4C13, CPAP, LZIC, TMEM242, ARHGAP11A, LLPH, PHF14, AZIN1, A1BG, MEPCE, ZRSR2,
ATPAF2, PRKCB, DMD, GSK3A, UBALD2, LRRFIP2, ATP8B3, APEH, LRRC40, ARHGAP5, LAMTOR5, TIMM23, HNRNPA1L2, SMU1, POU3F2, HIP1, BRI3BP, NFIC, OGA, RPIA, PRUNE1, HPCAL1, PLEKHB2, BRD3, TMX3,
THEM4, ATAD1, STARD3, UBAC2, SAT2, R3HCC1, VDAC1, MMUT, CA13, MPLKIP, CSPP1, SACK1G, DHRS4L2, CDK5RAP2, OXSM, FHOD1, SVBP, MON1A, XKR8, ZNF490, WIPI2, FNDC3A, HSP90B2P, SDF2, FAM107B,
ZNF716, TIMM23B, TAOK3, PLEKHJ1, SGPP1, ATP5F1EP2, RBM3, CEBPZOS, XRN2, SUSD6, NUCLEOLIN, MTA1, H4C3, BCL2L1, TEX261, FRS2, CLGN, ASAP3, PEDS1, GCFC2, PPP2R5C, EIF4A2, NDUFV1, EID1, XRCC5,
FSBP, NCAPH2, CACUL1, UBE3B, GYPB, PAFAH1B2, ASAH1, PELI3, GTF2H5, GPR3, COBLL1, LCMT1, NELFB, CNPY3, RPL12, TUBE1, PTGR3, SOCS5, RPS19BP1, NSL1, RBL1, ATP6V1F, TPM4, ARL3, CCT8,
KBTBD3, DNAJC7, POLR2I, LRRC59, SLC12A2, PHKA2, BLVRB, ATXN3, L3MBTL2, TMEM177, FKBP5, GATAD2A, FARSA, RPS27, MXRA7, SLC31A1, MMS19, MORF4L1, LIG3, DHRS4L1, MYB, NFE2L1, NET1, ASTE1, NUP58,
GOLT1B, PLAGL2, UVRAG, ETF1, NAA50, PNPLA2, GALNT2, MRPS6, YTHDF1, ZNF202, RAB11FIP5, MRPL15, SCFD2, BTRC, TDG, NDUFAF6, DNPH1, EDARADD, RPS13, TRAPPC12, CSGALNACT2, POU2F1, PELI1, DCUN1D4, ZNF595,
DEF8, CAPRIN1, TMBIM6, RNF187, TBL2, NXF1, H2BC11, CYBC1, UBE2J2, RBM10, ATXN10, VTI1B, SMC3, CWC27, TRMT44, TRNAU1AP, UBAP2L, TXNDC15, DCUN1D1, MRPL30, MAPKBP1, BPTF, SEM1, ESF1, MT-ATP8,
ALDH2, LNPEP, EEF1E1, TENT4B, EXOSC6, RHOC, MOSPD2, RPN2, HSPA4L, RRAGC, SNX8, GUK1, RNF213, ERLIN1, POGLUT1, LEPR, SLC25A26, HSF2, ZMYND11, FNBP1, BRK1, PRDX3, PSMD3, TOP1, PPFIA1,
RPS15A, GORASP1, DNMBP, PCNT, IPO8, OR8B2, GTPBP8, ZNF90, RNF145, ADARB1, MDH1, ACBD5, TMEM259, MCM3, THOC2, HJURP, STMN1, ATF1, EIF2S3, RABGAP1, ATP6V1D, SEC62, SH3GL1, COPG1, TPM3,
CTDSPL2, RRAGD, PPP2R5A, GCC2, KATNBL1, CCSAP, FOXO4, EIF3G, DNAJC8, BOD1L1, WDR3, GGA3, ATP5IF1, XK, TRDN, PLA2G12A, TIMM50, CCDC71L, FCGBP, PTPRJ, CCDC117, ZNF449, PPP1R3C, ACBD6, NDUFA11,
TTC27, TRABD, EFNA1, UNC13D, NEK4, H3-5, TBPL1, WDR4, ABHD5, MYCLP1, PLXNC1, NUTF2, CBX3, ZNF512B, DDX42, H4C5, ARID1A, BRD8, CCNL2, MAD2L1, COPRS, VPS11, REPS1, BBC3, DOCK3,
GRTP1, ANAPC1, PCYOX1, SKA2, MBNL2, GAPVD1, LCMT2, SH3BGRL, CHD6, PWP1, SNRNP48, SLC9A1, DMAC2, CLASRP, CDK7, SENP7, CEP70, KHDC4, FIBP, NAA38, RMND5A, H4C6, ZNF708, ZDHHC7, NRCAM,
CMSS1, RAP1GAP, NFKBIA, FBXL12, SERTAD1, MED28, NF1, SOD2, SMARCAL1, TRIM28, UFD1, DPP9, PRMT7, ANK1, LRR1, CARD9, POLR1A, KIF11, TBCA, NECAB3, TMEM230, TMTC3, PSAP, ANP32CP, KIF21B,
MCM3AP, ADI1, MGAT4B, CYLD, TAX1BP1, CEP135, UBE2Q2, BDP1, TMEM182, BLTP3A, VMA22, CUL1, MTPN, ANAPC4, RPGR, MAFG, MRPL35, DCBLD2, SAC3D1, PDIA4, ZKSCAN4, KCNK5, AURKB, KLK13, NCAM2,
MRRF, BRD10, LNX1, ADRM1, CRCP, RSRP1, ZNF281, DNM2, SIRAL2, BANP, GNB1, GTF2H2C_2, COG5, G3BP2, MRPL21, AASDH, CD33, CBX6, LEMD3, DHTKD1, ISG20L2, ZNF726, ESYT2, PDCL, SRP19,
NDUFAF1, TMEM59, CRNKL1, EIF2S3B, SRF, NEMP1, PPTC7, AZI2, IVNS1ABP, SLC12A6, LONP2, TSPAN17, PGAP1, ACTR2, SETMAR, ZNF428, NEDD1, RNASEK, CEP104, SLC16A3, ZFYVE16, TLNRD1, MTR, METTL16, UPF1,
RPS12, SHOX2, OTUD7B, ARL5B, H4C9, SLC2A1, WDR13, RNF34, GALT, FANCA, TRMT5, MRPS16, SND1, FOXRED2, H2AC25, SF3A3, PIAS4, NME1, DHRS4, H4C16, MRPL1, SDHC, CDS2, GHITM, ZNFX1,
SECISBP2, MED25, OTUB1, ACADM, USP54, GAN, HNRNPA1, MPHOSPH6, MRPS7, MAEA, CBX4, SEPTIN7, MRPS21, ZNF768, CCNQ, BTG2, ERICH1, TTC9C, ATXN7L1, TAGLN2, GOPC, SPATA33, ACBD3, TYW2, CDC42,
VIRMA, RHBDD1, MORF4L2, RAP2C, OCEL1, NAT10, KDM7A, BCKDHB, ARPC4, PAXX, HMBS, STING1, LZTS3, PRKCQ, TMBIM1, CCDC125, SLC22A5, USF3, ABCC5, MRPL48, NRDE2, DMAP1, CHD4, ST8SIA6, NAA25,
MAST1, TLE2, PNP, USP12, SMAD4, CCT3, SIAH2, SLC12A9, NAA60, ZNF117, EED, MIMS2, CCNG1, TEX14, OAT, CFAP97, SLC48A1, MTCH1, MAP2K5, TUBA1C, PIGM, PPP2R5D, PDCD6IP, MCAT, KIF23,
SLC39A10, ATP5PB, CHTOP, TAMM41, PDIA5, RPS20, RPS25, KDM1B, RBM12B, FKBP14, ZNF580, RABL6, H4C14, RBM38, TXNDC16, H4C1, CLUH, NIT2, MCRIP1, STMP1, CUL3, ATP5MGL, WDCP, BCL2L11, TNRC6B,
GYPE, TMEM161B, TTC7B, NUP37, EIF4E, SCMH1, LSM7, SMAD2, UBA2, PARK7, LPCAT1, MTA3, GOLGB1, SORT1, IKBKE, GTF3A, SARAF, HNRNPA1L3, MCTS1, DDX18, CLK2, NFE2L3, PPP2CB, CLASP1, BHLHE40,
H4C2, KLHDC4, ABCC1, TMEM126B, NUP50, EIF3F, RPA2, NRARP, PON2, REEP6, PALM3, SLC35A2, DPY19L3, MAT2A, CLCN6, FAM89B, PLCL1, SCFD1, RPL27A, KLHL12, GGNBP2, RAB11FIP3, TNFAIP1, MOB1A, ENTREP3,
PIK3C3, RANBP10, TMEM263, ZNF24, POFUT4, AKT2, TEP1, ZCCHC17, MYCL, DENND6A, HNRNPU, ILF3, BACH2, UQCRC2, KRAS, MTHFR, USP16, ITSN2, COX18, FBXO17, S100A13, RPL24, SRRM1, ANGEL2, OXA1L,
CHMP4B, ZNF324B, UBQLN2, SLC2A3, MICAL2, HOXC13, SPACA6, UPF3A, CD63, PITHD1, USP7, MID1, POMK, CELF1, GTPBP10, TRAPPC13, PPP1R16A, AGO2, MPHOSPH9, TMBIM4, HEBP1, PIH1D1, WHAMM, BRIP1, SNAP47,
SRRM2, ERP44, PLEKHA4, PPP5C, ARIH1, RPS21, DNTTIP2, PUM2, HNRNPA3, PABPC1L, ARHGEF1, METTL21A, ZNF672, TMEM158, MT-ND1, GMPR2, ZKSCAN3, CEP97, SINHCAF, YEATS2, CNP, FHDC1, DNAJB11, WDR55, ELAPOR2,
LGALS1, NCKAP1, INAFM1, FBXO44, STAT5A, LONRF2, DNAJA1, GTPBP1, LYPLA2, PSMB3, POLR2C, CISH, HADHB, HYLS1, NSRP1, NDUFA9, MTBP, CENPC, CREB3L1, TFCP2, TMSB4X, SH2B3, CALR, STT3B, DUSP14,
ARL13B, SOCS2, SF3B5, TRIM24, THAP7, NR2F2, GIPC1, PTGES3, BCL7A, UCHL3, KPNA1, RPL18A, SUZ12, PTK7, RUFY1, BUB3, PDCD10, PRPF38B, NCKIPSD, RPL19, CDC16, DIPK2A, FBXO22, ZSWIM6, PIGT,
ARRDC4, BRD9, TMEM208, HDLBP, GATAD2B, GATC, IQGAP1, FAM20B, TMEM209, NAA35, CHMP4BP1, ATP2B1, WWP1, DHX9, TRIM44, SRFBP1, SHTN1, PIM1, KLHL22, PHC2, SLC33A1, EPB41L1, VPS26C, PSMC5, GARIN2,
SUCLA2, BTBD7, MPZL1, TYW1, CHD9, SLC41A1, CR1, NLN, B4GAT1, KIF5B, PRRC2C, HDGF, EIF3CL, SFT2D1, DLG1, CLCC1, WIPF3, ENTPD1, CHRAC1, AGK, RABGAP1L, RPS24, PSMB2, RBMX, USP1,
PDXK, H4C8, KISS1R, PIK3CB, ATG4B, SNRPG, NFATC2, U2SURP, R3HDM1, PNN, DNAJC12, MTMR1, BUD23, ESS2, STAT5B, ZC3HAV1, NR1D2, CILP2, INPP5B, SSB, TPT1P8, SRSF6, CIAO1, MED23, SNRPB,
SLC25A12, ZNF732, EIF1AX, LIAS, UBE2E3, ABHD17A, RNPEPL1, FAM162A, H4C12, PACRGL, PAX9, RPS16, SYCP3, BYSL, ARHGEF12, PLPP6, PPP1R3E, ANP32A, CRELD2, STON2, D2HGDH, IGFBP4, SAP18, SIGLEC6, ZRSR2P1,
NPTXR, STARD8, PTBP2, IARS1, SGSM2, HSPH1, MRPS2, UBE2M, CR1L, COX5A, CTU2, EFHC1, INPP5F, RNF220, MRPL3, PGBD1, HK2, LPGAT1, COA5, POLR2G, ZBTB38, SHMT1, LSM6, EIF4EBP1, TBC1D22B,
ARCN1, RRAS, HSD17B10, GRK2, SNX17, SASH1, GTPBP3, LRRC47, PPM1N, DHRS7B, POP1, TLK1, IGSF3, VDAC3, TBC1D9B, CIB2, EIF6, SLC36A1, EIF3B, NDUFAF4, ABCB9, LRP10, CIAPIN1, ARPC1A, NUF2,
RPL36A, PAN3, SRSF1, SLC29A1, H4C11, RTN3, SNRPGP15, CDCA7, SERPINF1, TXNRD1, RPL7, ASH1L, SLC39A11, PPDPF, AP3M2, TRAPPC9, QARS1, DEDD, KLHDC8B, SEPTIN9, NHLRC4, NFE2, UQCRFS1P1, PDLIM1, YIF1A,
SPATS2, HAUS8, HCFC1, AGO4, CD164, NDUFAF7, FH, DECR1, PGPEP1, LMNB1, RRP36, PDPK2P, NCKAP1L, ZCCHC10, LNPK, GNE, RAB31, PHKB, GNPNAT1, ARMC10, PIGBOS1, MCM10, ENDOD1, ATOX1, DNAJC10,
SMG6, ATP5F1E, GINM1, CUX1, GTF2H2, IPMK, NR2F6, IER5, ZBTB43, ZNF696, FAAP24, KNOP1, MICU2, JUP, SCUBE3, CPOX, TARS1, TMEM147, ITPR1, CTCFL, PEDS1-UBE2V1, MIS18A, GTF2F1, HSP90B1, NT5C3B,
NCOR2, SMIM19, MTF2, PDPK1, RMDN1, TRAPPC4, HINT3, TCEAL9, PIAS2, TMEM131, FBXO21, ATP5MG, NSD2, TPT1

Study: PMC10235775
